nervous system development
Macaca mulatta, Gene Ontology annotations

The process whose specific outcome is the progression of nervous tissue over time, from its formation to its mature state.

Identifier: GO:0007399
Parent terms: is a system development; is a animal gross anatomical part developmental process
Child terms with annotated genes: ensheathment of neurons (55); synapse assembly (68); central nervous system development (418); peripheral nervous system development (32); notochord formation (1); prechordal plate formation (1); nerve development (38); neural tube development (39); neurogenesis (780); determination of left/right asymmetry in nervous system (1); autonomic nervous system development (26); synapse maturation (10); ganglion development (12)
Aspect: biological process
Further genes annotated only to more specific terms: 992
Evidence codes: IBA biological aspect of ancestor; IEA electronic annotation

Genes annotated directly: involved in, IBA (76):
WDPCP, GFRA1, NOVA1, TNR, KCTD12, RXRA, PAX2, TYRO3, TFAP2A, GFRA4, GFRAL, NAV2, LRP6, RXRG, CDON, PTPRD, NAV3, BOC, AGRN, PAX5, DLG1, MDGA1, APC, LOC711939, CABLES1,
DLG3, ACVR1C, A0A5F7ZQN8, DPF1, CNTNAP1, LDB1, PAX8, C2H3orf70, ACVR1B, NRXN1, CNTNAP5, NR2F6, LRP5, IGF2BP3, IGF2BP2, APC2, EGFLAM, LAMA4, DLG4, NAV1, TGFBR2, RXRB, KCTD16, MST1R, FN1,
LOC100429145, NR2F1, NRSN2, USP20, SRGAP2, MERTK, AXL, PAX3, PTPRF, TFAP2B, CNTNAP2, MDGA2, ELAVL4, IGF2BP1, CSPG4, ARHGAP4, TGFBR1, PAX7, SRGAP3, NR2F2, NRXN2, USP33, GFRA2, KCTD8, SRGAP1,
DLG2

Genes annotated directly: involved in, IEA (84):
- NEUROD4 (neuronal differentiation 4)
- DSCAML1 (DS cell adhesion molecule like 1)
- OTOG (otogelin)
- LOC699873 (protocadherin beta-17)
- PCDHB8 (protocadherin beta 8)
- MARK4 (microtubule affinity regulating kinase 4)
- ATXN10 (ataxin 10)
- NLGN1 (neuroligin 1)
- IFT122 (intraflagellar transport 122)
- CER1 (cerberus 1, DAN family BMP antagonist)
- NRG2 (neuregulin 2)
- VPS13B (vacuolar protein sorting 13 homolog B)
- PCDHB7 (protocadherin beta 7)
- NRN1L (neuritin 1 like)
- NEUROD1 (neuronal differentiation 1)
- PROX1 (prospero homeobox 1)
- APLP1 (amyloid beta precursor like protein 1)
- EFNB3 (ephrin B3)
- LRP4 (LDL receptor related protein 4)
- PCDHB4 (protocadherin beta 4)
- PCDHB2 (protocadherin beta 2)
- TEAD2 (TEA domain transcription factor 2)
- UTP11 (UTP11 small subunit processome component)
- PAFAH1B1 (platelet activating factor acetylhydrolase 1b regulatory subunit 1)
- EP400 (E1A binding protein p400)
- PMP22 (peripheral myelin protein 22)
- SLIT3 (slit guidance ligand 3)
- SOX4 (SRY-box transcription factor 4)
- A0A5F7ZGD0
- SEMA5A (semaphorin 5A)
- NRN1 (neuritin 1)
- NDP (norrin cystine knot growth factor NDP)
- PCDHB3 (protocadherin beta 3)
- MAP1B (microtubule associated protein 1B)
- PCDHB5 (protocadherin beta 5)
- GLRB (glycine receptor beta)
- ANKLE2 (ankyrin repeat and LEM domain containing 2)
- IL1RAPL2 (interleukin 1 receptor accessory protein like 2)
- RET (ret proto-oncogene)
- POU3F2 (POU class 3 homeobox 2)
- SDHA (succinate dehydrogenase complex flavoprotein subunit A)
- DNER (delta/notch like EGF repeat containing)
- ZMYND8 (zinc finger MYND-type containing 8)
- ARTN (artemin)
- CELSR2 (cadherin EGF LAG seven-pass G-type receptor 2)
- SRRM4 (serine/arginine repetitive matrix 4)
- TBC1D23 (TBC1 domain family member 23)
- VLDLR (very low density lipoprotein receptor)
- LOC701476 (protocadherin beta-15)
- MAP1A (microtubule associated protein 1A)
- CELSR1 (cadherin EGF LAG seven-pass G-type receptor 1)
- DPF3 (double PHD fingers 3)
- ASCL1 (achaete-scute family bHLH transcription factor 1)
- PLXNA2 (plexin A2)
- PCDHB14 (protocadherin beta 14)
- SMARCA4 (SWI/SNF related, matrix associated, actin dependent regulator of chromatin, subfamily a, member 4)
- PCDHAC2 (protocadherin alpha subfamily C, 2)
- PRPS1 (phosphoribosyl pyrophosphate synthetase 1)
- EPHB2 (EPH receptor B2)
- NRTN (neurturin)
- PCSK2 (proprotein convertase subtilisin/kexin type 2)
- MAP1S (microtubule associated protein 1S)
- TPP1 (tripeptidyl peptidase 1)
- CHRNA3 (cholinergic receptor nicotinic alpha 3 subunit)
- PAX6 (paired box 6)
- CD9 (CD9 molecule)
- NR2E1 (nuclear receptor subfamily 2 group E member 1)
- UGT8 (UDP glycosyltransferase 8)
- NRG3 (neuregulin 3)
- GDNF (glial cell derived neurotrophic factor)
- DSCAM (DS cell adhesion molecule)
- SCN11A (sodium voltage-gated channel alpha subunit 11)
- NEUROD2 (neuronal differentiation 2)
- ALK (ALK receptor tyrosine kinase)
- CNTN4 (contactin 4)
- NUMBL (NUMB like endocytic adaptor protein)
- MYLIP (myosin regulatory light chain interacting protein)
- ROBO2 (roundabout guidance receptor 2)
- LOC699998 (protocadherin beta-6)
- NEUROD6 (neuronal differentiation 6)
- SOX11 (SRY-box transcription factor 11)
- LOC698874
- PROP1 (PROP paired-like homeobox 1)
- NRG1 (neuregulin 1)

Genes annotated directly: involved in, IEA; IBA (6):
- ACTL6B (actin like 6B)
- CTF1 (cardiotrophin 1)
- GFRA3 (GDNF family receptor alpha 3)
- RBFOX1 (RNA binding fox-1 homolog 1)
- RBFOX2 (RNA binding fox-1 homolog 2)
- RBFOX3 (RNA binding fox-1 homolog 3)

Genes annotated directly: involved in, IBA; IEA (8):
INTU, CNTNAP4, NRXN3, PPT1, ACTL6A, NRSN1, ZC4H2, CLN8
